Organism: Homo sapiens
Source: Probes & Drugs

Targets (11):
- ADORA1 (adenosine A1 receptor): biochemical pActivity 7.99; cellular pActivity 8.23
- ADORA2A (adenosine A2a receptor): biochemical pActivity 5.68
- ADORA2B (adenosine A2b receptor): biochemical pActivity 6.84; cellular pActivity 5.64
- ALDH1A1 (aldehyde dehydrogenase 1 family member A1): biochemical pActivity 4.75
- CYP1A2 (cytochrome P450 family 1 subfamily A member 2): biochemical pActivity 7.1
- CYP2C19 (cytochrome P450 family 2 subfamily C member 19): biochemical pActivity 5.0
- CYP2C9 (cytochrome P450 family 2 subfamily C member 9): biochemical pActivity 5.8
- CYP3A4 (cytochrome P450 family 3 subfamily A member 4): biochemical pActivity 5.6
- HSD17B10 (hydroxysteroid 17-beta dehydrogenase 10): biochemical pActivity 4.5
- KDM4E (lysine demethylase 4E): biochemical pActivity 5.55
- RORC (RAR related orphan receptor C): biochemical pActivity 5.45

Compound: PMID28870136-Compound-44
